# proteoglycan biosynthetic process (GO:0030166)

Organism: Caenorhabditis elegans
Source: WormEnrichr library GO Biological Process AutoRIF Predicted zscore
Set type: genes predicted for the term from their co-expression with genes already linked to it

Genes (200):
chd-7, cdc-25.2, unc-6, ajm-1, ddr-1, ced-11, tag-278, epg-7, R09E10.5, ebax-1, ptp-3, sma-9, madd-2, F14B4.1, rga-2, F10G8.8, let-19, F33G12.6, afd-1, ztf-6, igcm-1, sax-3, rga-9, C05E11.3, lam-3,
egl-46, cdh-3, hlb-1, W03G11.4, Y67D8C.9, ttx-1, lrch-1, unc-5, pqn-80, ldb-1, vab-3, cdh-1, sax-7, sup-37, unc-84, cdh-4, dpy-17, zoo-1, zag-1, ncx-3, mig-38, ptrn-1, unc-70, gogo-1, rig-1,
sma-1, elks-1, sup-26, sam-10, mig-10, syg-2, mtm-5, T26C12.3, set-19, fln-2, csk-1, tln-1, cbp-1, myrf-2, jmjd-3.1, mrck-1, C16H3.3, dys-1, mel-11, bet-1, daf-1, mig-15, Y64G10A.7, ifa-3, nlr-1,
dpy-22, dpy-21, coh-1, daf-19, unc-33, sdn-1, toca-1, bet-2, ZK287.1, tsp-17, ten-1, col-121, atf-2, cdh-9, tol-1, nab-1, src-1, miz-1, plx-1, cls-3, Y39G10AR.11, unc-40, dep-1, fmil-1, din-1,
ncam-1, sdc-3, vab-1, crb-1, igcm-3, C33D9.5, magi-1, grdn-1, cam-1, hmr-1, dex-1, hst-3.2, C06B8.7, mbk-2, pqn-41, R03H10.2, pqn-65, hbl-1, gei-8, epi-1, dpy-27, pkn-1, aat-3, lin-17, ceh-20,
lrk-1, syg-1, fmi-1, F46H5.4, lron-11, osg-1, inx-3, unc-73, D2005.6, T09B4.5, hmp-1, slo-1, cfz-2, zfp-1, spat-3, K09F5.6, F53B3.5, rpm-1, mab-20, dlg-1, swsn-4, jac-1, dgn-1, ttyh-1, dsh-1,
pop-1, efn-4, let-526, agr-1, pqn-87, set-16, lrp-2, pat-3, vab-15, cnt-2, F47G4.4, sor-1, egl-27, K01A2.3, arrd-4, plx-2, alg-1, ddr-2, F20C5.6, rig-4, kal-1, baz-2, atf-6, dip-2, lam-1,
hrpr-1, lam-2, chts-1, bed-2, F39C12.1, gei-4, unc-44, K10C3.4, ssl-1, shn-1, spc-1, let-418, lin-59, B0198.3, chd-3, pha-4, syd-2, nsy-1, C52B9.8, Y75B8A.6, eya-1, clec-78, lgl-1, F52G3.1, apa-2
